Kinase: CDK6 (cyclin dependent kinase 6)
Species: Homo sapiens
Database: KEA3, STRING.bind library
Content: physical partners from STRING

Interacting proteins (146):
CDK5, CDKN1C, GIPC1, CDC23, CNPPD1, ATM, CCNC, CDK18, CEP63, AMY2A, CDC16, AURKC, CKS1B, CDK12, YWHAB, DBF4, IFT25, BUB1, CDK14, MCMDC2, E2F4, HSPA8, RPA2, UBE2E2, TEN1-CDK3,
ANAPC10, CDKN2A, CDKN1A, BCCIP, MCM10, E2F6, CDK16, CDK1, PRMT5, MRE11, RUNX1, WDR77, CCNB1, CDKN2B, CCND3, STN1, CDK2, TRAP1, CCNY, CDKL3, CEP135, MCM5, DMBT1, CDK9, CCNE2,
GIPC2, CCNQ, HSP90AB1, CCNK, YWHAH, CDC27, E2F5, AARS1, BUB3, CCNA2, MCM3, CDC6, SIRT1, CDK17, PCNA, CCNE1, CDK4, SFN, SPDYA, MCM8, RB1, MCM9, RAB3IP, AURKA, CDKN1B,
RPA4, EYA2, CBFB, CDKN2D, PIDD1, WDR33, CCNB2, CCNL1, ANAPC1, ORC1, CDK15, A1BG-AS1, AURKB, DBF4B, ORC2, CCND2, ANAPC11, GIPC3, AKAP9, CACUL1, PSMC4, MAD2L1, E2F2, CDC20B, RBL1,
CCNH, CCNT2, CCNT1, MCM6, SFI1, UBE2E1, WDR38, MCM2, MCM7, CDK7, AARS2, CDKN2C, RAB3IL1, CUL3, CUL1, CDK3, PIGR, CLIP4, CDC7, E2F3, MCM4, MYB, LONRF2, E2F1, FZR1,
CKS2, YWHAG, NANOG, DLC1, PSMD6, CCNL2, SKP2, UBE2E3, HSP90AA1, AR, CKAP5, BUB1B, CDK13, CDK8, CCND1, TONSL, RBL2, CDC20, CDC45, CCNA1, PAK1
